Organism: Sus scrofa
Source: miEAA, miRBase Seed family mature

microRNAs (1):
ssc-miR-9811-5p

microRNA set: GCGCUGG
